beta3-adrenergic receptor activity (GO:0015052)
Homo sapiens, miEAA, GO Annotations indirect mature

microRNAs (7):
hsa-miR-362-3p hsa-miR-8485 hsa-miR-329-3p hsa-miR-124-3p hsa-miR-3910 hsa-miR-506-3p hsa-miR-3714
